# carboxylic acid catabolic process

Organism: Schizosaccharomyces pombe
Source: Gene Ontology annotations
Aspect: biological process
Evidence codes: IEA electronic annotation

The chemical reactions and pathways resulting in the breakdown of carboxylic acids, any organic acid containing one or more carboxyl (-COOH) groups.

Genes annotated directly (1):
- etf2 (electron transfer flavoprotein alpha subunit): involved in, IEA

Further genes annotated to more specific terms (46):
adh1, adh4, alr1, alr2, alt1, aru1, atd1, car1, car2, dao1, dld1, dld2, eca39, etf1, fah1, fah2, gcv1, gcv2, gcv3, gdh2, gly1, gor1, gor2, hac1, icl1,
maa1, ned1, pdc101, pdc102, pdc201, pdc202, put1, put2, snr1, SPOM_SPAC1039.06, SPOM_SPAC1039.07C, SPOM_SPAC186.03, SPOM_SPAC977.12, SPOM_SPBC1773.13, SPOM_SPBPB21E7.09, SPOM_SPBPB8B6.05C, SPOM_SPBPJ4664.05, sry1, ssd1, ssd2, uga1

Identifier: GO:0046395
Synonyms: carboxylic acid breakdown; carboxylic acid catabolism; carboxylic acid degradation
Parent terms: is a carboxylic acid metabolic process; is a small molecule catabolic process
Child terms with annotated genes: aromatic amino acid catabolic process (1); branched-chain amino acid catabolic process (2); dicarboxylic acid catabolic process (2); monocarboxylic acid catabolic process (19); proteinogenic amino acid catabolic process (20); non-proteinogenic amino acid catabolic process (8)
